Organism: Homo sapiens
Source: Enrichr library huMAP
Set type: proteins that physically interact with the named protein or belong to its complex
Resource: http://proteincomplexes.org/

Genes (47):
BRIX1 CCDC137 DDX21 DDX24 DDX27 DDX31 DDX56 DHX30 DKC1 EBNA1BP2 FTSJ3 GLYR1 GTPBP4 GZF1 HADHA IMP3 LARP1 LARP7 LIN28B LLPH MOV10 MYBBP1A NHP2 NIP7 NOL12
NOP10 NOP16 NOP53 NSA2 NSD2 PABPC4 PES1 PURA RBM28 REXO4 RPL15 RPL17 RPL26 RPL26L1 RPS13 RPS24 RRP8 RRS1 SURF6 TSR1 ZC3HAV1 ZNF771

Set: GAR1
